Organism: Mus musculus
Source: miEAA, NPInter mature

microRNAs (46):
- mmu-miR-1190
- mmu-miR-129-2-3p
- mmu-miR-130b-3p
- mmu-miR-148a-3p
- mmu-miR-148b-3p
- mmu-miR-152-3p
- mmu-miR-154-3p
- mmu-miR-15a-3p
- mmu-miR-183-3p
- mmu-miR-1960
- mmu-miR-1971
- mmu-miR-1981-5p
- mmu-miR-200b-3p
- mmu-miR-200c-3p
- mmu-miR-204-5p
- mmu-miR-211-5p
- mmu-miR-216b-5p
- mmu-miR-218-2-3p
- mmu-miR-21a-3p
- mmu-miR-290a-3p
- mmu-miR-291a-3p
- mmu-miR-292a-3p
- mmu-miR-293-3p
- mmu-miR-294-3p
- mmu-miR-295-3p
- mmu-miR-29b-1-5p
- mmu-miR-302a-3p
- mmu-miR-302b-3p
- mmu-miR-302c-3p
- mmu-miR-302d-3p
- mmu-miR-328-3p
- mmu-miR-338-3p
- mmu-miR-34c-3p
- mmu-miR-361-5p
- mmu-miR-369-3p
- mmu-miR-374b-3p
- mmu-miR-410-3p
- mmu-miR-429-3p
- mmu-miR-465a-3p
- mmu-miR-465b-3p
- mmu-miR-465c-3p
- mmu-miR-669g
- mmu-miR-677-5p
- mmu-miR-692
- mmu-miR-698-3p
- mmu-miR-742-3p

microRNA set: Mex3c
